Organism: Mus musculus
Source: Enrichr library MGI Mammalian Phenotype 2017
Set type: genes associated with a phenotype

Genes (9):
- Arsb (arylsulfatase B)
- Raf1 (Raf1 proto-oncogene, serine/threonine kinase)
- Kras (Kras proto-oncogene, GTPase)
- Amer1 (APC membrane recruitment 1)
- Ror2 (receptor tyrosine kinase-like orphan receptor 2)
- Plcb1 (phospholipase C, beta 1)
- Lama2 (laminin, alpha 2)
- Fgfr3 (fibroblast growth factor receptor 3)
- Rpl38 (ribosomal protein L38)

Set: MP:0000441 increased cranium width
